Organism: Homo sapiens
Source: Harmonizome dataset DisGeNET Gene-Phenotype Associations
Set type: phenotype
Association: gene-phenotype associations curated from genetic association studies
Measurement: genetic association by data aggregation from genome-wide association and other genetic association studies

Genes (10):
- ACSL1 (acyl-CoA synthetase long chain family member 1)
- ADM (adrenomedullin)
- BCL2 (BCL2 apoptosis regulator)
- GIP (gastric inhibitory polypeptide)
- HP (haptoglobin)
- LEP (leptin)
- RAMP2 (receptor activity modifying protein 2)
- SI (sucrase-isomaltase)
- TDO2 (tryptophan 2,3-dioxygenase)
- UGT1A1 (UDP glucuronosyltransferase family 1 member A1)

Gene set: Starvation
Link: https://www.disgenet.org/browser/0/1/0/C0038187
